Organism: Homo sapiens
Source: miEAA, miRWalk GO mature

microRNAs (19):
hsa-miR-101-3p hsa-miR-16-5p hsa-miR-30a-5p hsa-miR-342-3p hsa-miR-193b-3p hsa-miR-26b-5p hsa-miR-18a-5p hsa-miR-155-5p hsa-miR-200b-3p hsa-miR-149-5p hsa-let-7b-5p hsa-miR-93-5p hsa-miR-378a-3p hsa-miR-200c-3p hsa-miR-15a-5p hsa-miR-429 hsa-miR-29c-3p hsa-miR-423-5p hsa-miR-124-3p

microRNA set: GO0031953 negative regulation of protein autophosphorylation
